Transcription factor: Ddx54 (DEAD box helicase 54)
Species: Mus musculus
Database: TFLink, small-scale evidence

Targets (1):
- Mbp (myelin basic protein): inferred by curator [TRRUST]; PMID 23239230, 29087512
